GO term: CAAX-box protein maturation
Species: Gallus gallus
Database: Gene Ontology annotations
Description: A series of specific posttranslational modifications to the CAAX box region of CAAX box proteins. CAAX box proteins are eukaryotic proteins that contain a CAAX motif where the C is a cysteine, the two A residues are aliphatic amino acids and the X can be one of several amino acids. The CAAX-box proteins undergo three sequential, enzymatic, post-translational modifications essential to their targeting: First, the proteins are prenylated by one of two prenyltransferases called farnesyltransferase and geranylgeranyltransferase-I. Prenylation results in the covalent attachment of either farnesyl or geranylgeranyl isoprenoid groups to the cysteine in the CAAX box motif. Prenylation is followed by proteolytic removal of the last three amino acids of the protein (AAX). Finally, the newly exposed carboxylate group of the isoprenylcysteine is methylated by an ER-associated prenyl-dependent carboxylmethyltransferase.
Identifier: GO:0080120
Parent terms: is a protein maturation
Child terms with annotated genes: CAAX-box protein processing (1)
Aspect: biological process
Evidence codes: IEA electronic annotation

Genes annotated directly (2):
- PGGT1B (protein geranylgeranyltransferase type I subunit beta): involved in, IEA
- RAP1GDS1 (Rap1 GTPase-GDP dissociation stimulator 1): involved in, IEA

Further genes annotated to more specific terms (1):
- ZMPSTE24 (zinc metallopeptidase STE24)
